Gene list: Hypertensive Retinopathy
Species: Homo sapiens
Database: Enrichr library DisGeNET
Set type: genes associated with a disease
Resource: https://www.disgenet.org

Genes (13):
- TMEM127 (transmembrane protein 127)
- SDHAF2 (succinate dehydrogenase complex assembly factor 2)
- SDHC (succinate dehydrogenase complex subunit C)
- FH (fumarate hydratase)
- MDH2 (malate dehydrogenase 2)
- SDHB (succinate dehydrogenase complex iron sulfur subunit B)
- RET (ret proto-oncogene)
- MAX (MYC associated transcriptional regulator X)
- SDHD (succinate dehydrogenase complex subunit D)
- SDHA (succinate dehydrogenase complex flavoprotein subunit A)
- KIF1B (kinesin family member 1B)
- HSD11B2 (hydroxysteroid 11-beta dehydrogenase 2)
- VHL (von Hippel-Lindau tumor suppressor)
